Organism: Drosophila melanogaster
Source: Gene Ontology annotations
Aspect: biological process
Evidence codes: IMP mutant phenotype

Genes annotated directly (1):
- egr (eiger): involved in, IMP PMID:22065747

GO term: positive regulation of reactive oxygen species metabolic process
Any process that activates or increases the frequency, rate or extent of reactive oxygen species metabolic process.
Identifier: GO:2000379
Synonyms: positive regulation of reactive oxygen species metabolism; positive regulation of ROS metabolic process
Parent terms: is a positive regulation of metabolic process; is a regulation of reactive oxygen species metabolic process
Regulates: positively regulates reactive oxygen species metabolic process
